# Reduced CD95-induced lymphocyte apoptosis

Organism: Homo sapiens
Source: Human Phenotype Ontology gene annotations

Reduced amount of programmed cell death in peripheral blood lymphocytes following exposure to CD95 (APO-1/Fas), which is a member of the death receptor family, a subfamily of the TNF-R superfamily. Crosslinking of CD95 with its natural ligand CD95L (CD178) or with agonistic antibodies such as anti-APO-1 induces apoptosis in sensitive cells.

Genes with this phenotype in their diseases (1):
- CASP8 (caspase 8): autoimmune lymphoproliferative syndrome type 2B (OMIM:607271, 2/2)

Identifier: HP:0033278
Parent terms: is a Decreased T cell apoptosis
